Organism: Homo sapiens
Source: Probes & Drugs

Targets (6):
- CA1 (carbonic anhydrase 1): inhibitor; biochemical pActivity 5.51
- CA2 (carbonic anhydrase 2): inhibitor; biochemical pActivity 5.04
- CA4 (carbonic anhydrase 4): biochemical pActivity 4.21
- MTCA1: biochemical pActivity 5.65
- MTCA2: biochemical pActivity 5.38
- NFKB1 (nuclear factor kappa B subunit 1): biochemical pActivity 4.3

Compound: trans-2-hydroxycinnamic acid
